MKLN1 (Homo sapiens): relations recorded in curated interaction databases

MKLN1 interacts with AAMP (IntAct/BioGRID) [PMID 27173435]; ACE2 (BioGRID) [PMID 34709727]; ADAMTS1 (BioGRID) [PMID 33961781]; ADCYAP1 (BioGRID) [PMID 26186194]; ANGPTL4 (BioGRID) [PMID 33961781]; ARMC8 (IntAct/BioGRID) [PMID 27173435, 29911972, 33961781]; BMP1 (IntAct/BioGRID) [PMID 28514442, 33961781]; C1orf35 (BioGRID) [PMID 33961781]; CBFA2T3 (BioGRID) [PMID 33961781]; CCDC120 (IntAct/BioGRID) [PMID 28514442, 33961781]; CHRDL2 (BioGRID) [PMID 33961781]; COQ4 (BioGRID) [PMID 33961781]; CRIPTO (IntAct/BioGRID) [PMID 26186194, 28514442, 33961781]; CST8 (BioGRID) [PMID 33961781]; CTBP2 (BioGRID) [PMID 30585266]; CUL7 (BioGRID) [PMID 31343991]; CYREN (IntAct/BioGRID) [PMID 32296183]; DDX50 (BioGRID) [PMID 33961781]; DIABLO (BioGRID) [PMID 33961781]; DVL2 (BioGRID) [PMID 36398662]; DYNC1H1 (IntAct/BioGRID) [PMID 26496610]; E2F1 (IntAct) [PMID 34591642]; EGLN3 (BioGRID) [PMID 26972000]; ELAVL1 (BioGRID) [PMID 19322201]; EMILIN3 (BioGRID) [PMID 33961781].
MKLN1 interacts with GCG (BioGRID) [PMID 33961781]; GDF15 (BioGRID) [PMID 33961781]; GDNF (BioGRID) [PMID 26186194]; GGH (IntAct/BioGRID) [PMID 26186194, 28514442, 33961781]; GID4 (IntAct/BioGRID) [PMID 27173435, 31285494]; GID8 (IntAct/BioGRID) [PMID 17467196, 27173435, 33961781]; GLIPR1L2 (IntAct/BioGRID) [PMID 26186194, 28514442, 33961781]; GNLY (BioGRID) [PMID 33961781]; GPS2 (IntAct/BioGRID) [PMID 26186194, 28514442]; GREM2 (BioGRID) [PMID 33961781]; HAP1 (BioGRID) [PMID 33961781]; HBP1 (BioGRID) [PMID 29911972]; HDAC6 (BioGRID) [PMID 28668087]; HLA-DPB1 (IntAct/BioGRID) [PMID 26186194, 28514442, 33961781]; HNRNPL (BioGRID) [PMID 28611215]; HPF1 (IntAct/BioGRID) [PMID 28514442, 33961781]; HSPBP1 (IntAct/BioGRID) [PMID 27173435]; HTRA2 (IntAct/BioGRID) [PMID 27173435]; IFI30 (BioGRID) [PMID 26186194]; IKZF1 (IntAct/BioGRID) [PMID 28514442, 33961781]; IL17B (BioGRID) [PMID 33961781]; INSL6 (IntAct/BioGRID) [PMID 28514442, 33961781]; INSYN1 (BioGRID) [PMID 33961781]; JPH4 (BioGRID) [PMID 33961781]; KCTD6 (BioGRID) [PMID 33961781].
MKLN1 interacts with LAD1 (BioGRID) [PMID 33961781]; LAMTOR5 (IntAct/BioGRID) [PMID 23414517]; LDHA (BioGRID) [PMID 34383978]; LECT2 (BioGRID) [PMID 33961781]; LILRB4 (IntAct/BioGRID) [PMID 28514442, 33961781]; LONP1 (IntAct/BioGRID) [PMID 27173435]; LRRC59 (IntAct/BioGRID) [PMID 30021884]; LY6H (BioGRID) [PMID 33961781]; LYPD6B (BioGRID) [PMID 33961781]; MAEA (IntAct/BioGRID) [PMID 17467196, 27173435, 29911972]; MALSU1 (BioGRID) [PMID 33961781]; MAX (BIND) [PMID 12808131]; MMADHC (IntAct/BioGRID) [PMID 27173435]; MMP13 (BioGRID) [PMID 33961781]; MMP7 (IntAct/BioGRID) [PMID 26186194, 28514442, 33961781]; MORC3 (IntAct) [PMID 35914814]; MRM2 (BioGRID) [PMID 33961781]; MRPL18 (BioGRID) [PMID 33961781]; MRPL4 (IntAct/BioGRID) [PMID 26186194, 28514442, 33961781]; MRPS2 (BioGRID) [PMID 33961781]; MRPS24 (BioGRID) [PMID 33961781]; MYC (BIND/IntAct/BioGRID) [PMID 12808131, 17353931]; NAXD (IntAct/BioGRID) [PMID 28514442]; NDUFS2 (IntAct/BioGRID) [PMID 27173435]; NDUFS6 (BioGRID) [PMID 33961781].
MKLN1 interacts with NFATC1 (IntAct/BioGRID) [PMID 28514442, 33961781]; NMB (BioGRID) [PMID 33961781]; NR1H3 (BioGRID) [PMID 26186194]; NUDCD2 (IntAct) [PMID 25036637]; PIGT (IntAct/BioGRID) [PMID 28514442, 33961781]; PKM (BioGRID) [PMID 34383978]; PMFBP1 (IntAct/BioGRID) [PMID 27173435]; PNMA2 (BioGRID) [PMID 33961781]; PRG2 (IntAct/BioGRID) [PMID 26186194, 28514442, 33961781]; PRG3 (IntAct/BioGRID) [PMID 28514442, 33961781]; PTGER3 (BioGRID) [PMID 11006128]; RAB8A (IntAct/BioGRID) [PMID 27173435]; RANBP10 (IntAct/BioGRID) [PMID 27173435, 35271311]; RANBP9 (IntAct/BioGRID) [PMID 12559565, 17467196, 18710924, 27173435, 31285494, 34383978 and 2 more]; RMND5A (IntAct/BioGRID) [PMID 17467196, 26186194, 27173435, 28514442, 29911972, 33961781]; RMND5B (IntAct/BioGRID) [PMID 27173435]; RNPS1 (IntAct/BioGRID) [PMID 17353931]; RSPH10B (IntAct) [PMID 27173435]; RSPH10B2 (BioGRID) [PMID 27173435]; SFRP2 (IntAct/BioGRID) [PMID 26186194, 28514442, 33961781]; SKI (BioGRID) [PMID 33961781]; SLCO1A2 (BioGRID) [PMID 28514442, 33961781]; SLURP1 (BioGRID) [PMID 33961781]; SLX4 (IntAct) [PMID 19596235]; SOAT1 (IntAct/BioGRID) [PMID 27173435].
MKLN1 interacts with SOX2 (IntAct/BioGRID) [PMID 23667531]; SPAG11A (BioGRID) [PMID 33961781]; SPON1 (BioGRID) [PMID 33961781]; SUCLA2 (IntAct/BioGRID) [PMID 28514442, 33961781]; TAF1 (BIND) [PMID 12808131]; TCEAL9 (BioGRID) [PMID 33961781]; TGFB1 (BioGRID) [PMID 33961781]; TIGD5 (IntAct/BioGRID) [PMID 28514442, 33961781]; TLE4 (IntAct/BioGRID) [PMID 28514442]; TRIM25 (BioGRID) [PMID 29117863]; TRIM67 (BioGRID) [PMID 36215168]; UNK (BioGRID) [PMID 25737280]; VIRMA (BioGRID) [PMID 29507755]; WDR26 (IntAct/BioGRID) [PMID 27173435, 29911972, 31285494]; WNT10A (BioGRID) [PMID 33961781]; YPEL5 (IntAct/BioGRID) [PMID 26496610, 27173435]; ZBTB2 (IntAct/BioGRID) [PMID 32296183]; ZMYND19 (IntAct/BioGRID) [PMID 27173435, 33961781].
MKLN1 is in a complex with ARMC8 (IntAct/CORUM) [PMID 14681455, 17467196, 33905682, 35682545]; GID4 (IntAct) [PMID 14681455, 33905682, 35682545]; GID8 (IntAct/CORUM) [PMID 12559565, 14681455, 33905682, 35682545]; MAEA (IntAct/CORUM) [PMID 14681455, 17467196, 33905682, 35682545]; MPHOSPH8 (CORUM) [PMID 12559565]; RANBP10 (IntAct) [PMID 14681455, 33905682, 35682545]; RANBP9 (IntAct/CORUM) [PMID 12559565, 14681455, 17467196, 33905682, 35682545]; RMND5A (IntAct/CORUM) [PMID 14681455, 17467196, 33905682, 35682545]; RMND5B (IntAct) [PMID 14681455, 33905682, 35682545]; WDR26 (IntAct) [PMID 14681455, 33905682, 35682545]; YPEL5 (IntAct) [PMID 14681455, 33905682, 35682545].